# HIPK4 (homeodomain interacting protein kinase 4)

Organism: Homo sapiens
Source: KEA3, Cheng.KSIN library
Content: kinase-substrate interactions compiled by Cheng and colleagues

Substrates (19):
PRKACA, ASAP3, CSRP3, HCLS1, TOB2, RPS6KA2, NRIP2, MLX, CCM2, PKNOX1, ARAP1, GPBP1, SOX10, ANKS1A, PHAX, CAMKK1, OPTN, PLCD4, KLHL25
